interleukin-23 complex
Homo sapiens, Enrichr library Jensen COMPARTMENTS

Set type: proteins located in a subcellular compartment
Resource: http://compartments.jensenlab.org/

Genes (456):
ADA2, ADAD1, ADAM21, ADAM33, ADGRE1, AIRE, AKT1, ALK, ANKFN1, ARPC2, ARPC3, ARPC4, ARPC5, ATG16L1, BAMBI, BATF, BATF3, BRMS1, BRMS1L, BTNL2, C1orf141, C3W5P5, CAAP1, CACNA1F, CAPSL,
CARD14, CARD9, CCL11, CCL17, CCL18, CCL19, CCL2, CCL20, CCL22, CCL24, CCL27, CCL3, CCL4, CCL4L1, CCL4L2, CCL5, CCL7, CCL8, CCNY, CCR1, CCR2, CCR5, CCR6, CCR7, CD163,
CD244, CD27, CD274, CD4, CD40, CD40LG, CD68, CD79A, CD80, CD83, CD86, CD8A, CD8B, CDK7, CDKAL1, CDKN2A, CEACAM21, CENPV, CLEC16A, CLEC4E, CLEC5A, CLEC7A, COG6, COXFA4L2, CRP,
CSF2, CSF3, CSF3R, CTLA4, CX3CL1, CX3CR1, CXCL1, CXCL10, CXCL11, CXCL12, CXCL13, CXCL2, CXCL3, CXCL5, CXCL8, CXCL9, CXCR1, CXCR2, CXCR3, CYBB, CYP2R1, DDX17, DECR1, DEFB4A, DEMA1,
DENND2B, DLG5, DNAJB9, DPP10, DSC2, DSC3, DSG3, DUOX1, DUOX2, ECM1, EFHB, EGFR, EIF1B, EIF3A, EIF3G, EIF3H, ELOVL6, ERAP1, ERP27, ERVW-1, ETNK2, EVA1A, EWSR1, FAM117B, FAM13A,
FBXL19, FCGR2A, FCGR3A, FGF1, FLT3LG, FNDC3B, FOXN4, FOXO4, FOXP3, GATA3, GIMAP4, GNA12, GTF2H2, HAVCR2, HCP5, HLA-B, HLA-C, HLA-DQA1, HLA-DQA2, HLA-DQB1, HLA-DQB2, HMGB1, HNRNPD, HRAS, HSA-MIR-187-3P,
HSA-MIR-330-3P, ICAM1, ICOSLG, IDO1, IER2, IFIH1, IFIT1, IFIT5, IFITM5, IFNA1, IFNA10, IFNA13, IFNA5, IFNA8, IFNB1, IFNG, IFNGR1, IFNGR2, IFNK, IFNL2, IFNLR1, IKBKG, IKZF3, IL10, IL10RA,
IL10RB, IL12A, IL12B, IL12RB1, IL12RB2, IL13, IL13RA1, IL15, IL15RA, IL16, IL17A, IL17B, IL17C, IL17F, IL17RA, IL17RC, IL17RD, IL17RE, IL18, IL18BP, IL18R1, IL1A, IL1B, IL1R1, IL1R2,
IL1RN, IL2, IL21, IL22, IL22RA1, IL23A, IL23R, IL26, IL27, IL27RA, IL2RA, IL2RB, IL2RG, IL3, IL33, IL33R, IL36B, IL36RN, IL38, IL4, IL4R, IL5, IL6, IL6R, IL6ST,
IL7, IL7R, IL9, INAVA, IRAK4, IRF1, IRF3, IRF5, IRF7, IRF8, IRGM, ISG15, ITGAE, ITGAM, ITGAX, ITPRID1, JAK1, JAK2, KDM4D, KLRB1, KLRC4, KLRD1, KRAS, KRT5, KRT7,
KRT85, LAG3, LAIR1, LANCL1, LCE3A, LCE3B, LCE3C, LCE3D, LCE3E, LCK, LDAH, LGALS1, LGALS3, LHFPL6, LILRA5, LINC-ROR, LINC00994, LMCD1, LRFN2, LTA, LTA4H, LTBR, MAML2, MAPK1, MAPK13,
MAPK8, MDFI, MDFIC, MICA, MIF, MIR4458, MLX, MMEL1, MMP9, MOG, MRAP, MRC1, MS4A2, MSR1, MT-CYB, MUC19, MX1, MXRA5, MYC, MYD88, NAPSA, NCAM1, NCF1, NCF2, NCF4,
NCR1, NELFCD, NFIL3, NFKB1, NFKB2, NFKBIA, NFKBIL1, NKG7, NKTR, NKX2-1, NKX2-3, NOD2, NOS2, NOX1, NOX3, NOX4, NOXA1, NOXO1, NREP, NRG3, NSG2, NUDT9, NUMBL, NUTM1, OAS1,
OAS2, OASL, OLIG3, ORMDL3, PAX4, PAX8, PCNX3, PDCD1, PDE11A, PHACTR4, PHF11, PIK3CA, PIKFYVE, PILRA, PIP4K2C, PLXDC2, POU2AF1, PRDM1, PRKCQ, PRR9, PSMB2, PSMD1, PTGER4, PTGS2, PTP4A3,
PTPN11, PTPN18, PTPN2, PTPN22, QPCT, RAC2, RAG1, RALGAPB, RBM38, REG1B, REG3G, REL, RELA, RETNLB, RFC2, RNF114, RNF125, RORC, ROS1, RPP40, RPSA, RRAD, RSAD2, RTN4RL2, RUNX3,
S100A13, S100A7, SAMD9L, SEMA6D, SH2B3, SIGLEC6, SLC11A1, SLC2A10, SLC34A1, SLC45A1, SNX20, SOCS1, SOCS3, SPATS2, SRC, STAT1, STAT2, STAT3, STAT4, STAT5A, STAT5B, SUMO4, SYNGR1, SYP, SYT1,
TAF5L, TAGAP, TBKBP1, TBX21, TCF7, TGFA, TGFB1, TGFBR2, TGFBR3, THADA, TIPE3, TLR1, TLR10, TLR2, TLR3, TLR4, TLR5, TLR6, TLR7, TLR9, TMEM187, TMEM39A, TNF, TNFAIP3, TNFRSF1A,
TNFRSF1B, TNFRSF4, TNFRSF6B, TNFSF11, TNFSF12, TNFSF12-TNFSF13, TNFSF13B, TNFSF15, TNIP1, TP53, TP63, TRAF3IP2, TRERF1, TSLP, TYK2, UNC93B1, UPK2, USP25, VEGFA, XCL2, YDJC, ZAP70, ZC3H12A, ZC3H12C, ZFP36,
ZMIZ1, ZNF398, ZNF649, ZNF683, ZNF816, ZRANB1
